Organism: Homo sapiens
Source: Gene Ontology annotations
Aspect: biological process
Evidence codes: IDA direct assay; IEA electronic annotation

Genes annotated directly (3):
- IL6ST (interleukin 6 cytokine family signal transducer): involved in, IDA PMID:25731159; IEA
- SRC (SRC proto-oncogene, non-receptor tyrosine kinase): involved in, IDA PMID:25731159; IEA
- YAP1 (Yes1 associated transcriptional regulator): involved in, IEA

GO term: intestinal epithelial cell development
The process whose specific outcome is the progression of a columnar/cuboidal epithelial cell of the intestine over time, from its formation to the mature structure.
Identifier: GO:0060576
Parent terms: is a columnar/cuboidal epithelial cell development; part of intestinal epithelial cell differentiation
